# GOMF_SOLUTE_POTASSIUM_ANTIPORTER_ACTIVITY

Organism: Homo sapiens
Source: MSigDB 2026.2.Hs, GO molecular function

solute:potassium antiporter activity

Members (21):
- GHITM (growth hormone inducible transmembrane protein)
- LETM1 (leucine zipper and EF-hand containing transmembrane protein 1)
- SLC17A6 (solute carrier family 17 member 6)
- SLC17A7 (solute carrier family 17 member 7)
- SLC24A1 (solute carrier family 24 member 1)
- SLC24A2 (solute carrier family 24 member 2)
- SLC24A3 (solute carrier family 24 member 3)
- SLC24A4 (solute carrier family 24 member 4)
- SLC24A5 (solute carrier family 24 member 5)
- SLC9A1 (solute carrier family 9 member A1)
- SLC9A2 (solute carrier family 9 member A2)
- SLC9A3 (solute carrier family 9 member A3)
- SLC9A4 (solute carrier family 9 member A4)
- SLC9A5 (solute carrier family 9 member A5)
- SLC9A6 (solute carrier family 9 member A6)
- SLC9A7 (solute carrier family 9 member A7)
- SLC9A8 (solute carrier family 9 member A8)
- SLC9A9 (solute carrier family 9 member A9)
- SLC9C1 (solute carrier family 9 member C1)
- SLC9C2 (solute carrier family 9 member C2 (putative))
- SLC9D1 (solute carrier family 9 member D1)

Exact source: GO:0022821
